# GO0016311 dephosphorylation

Organism: Mus musculus
Source: miEAA, miRWalk GO mature

microRNAs (38):
- mmu-let-7b-5p
- mmu-miR-101a-3p
- mmu-miR-122-5p
- mmu-miR-124-3p
- mmu-miR-136-5p
- mmu-miR-140-5p
- mmu-miR-149-5p
- mmu-miR-155-5p
- mmu-miR-15a-5p
- mmu-miR-17-5p
- mmu-miR-181a-5p
- mmu-miR-18a-5p
- mmu-miR-190a-5p
- mmu-miR-19b-3p
- mmu-miR-205-5p
- mmu-miR-20a-5p
- mmu-miR-214-3p
- mmu-miR-216a-5p
- mmu-miR-217-5p
- mmu-miR-21a-5p
- mmu-miR-223-3p
- mmu-miR-24-3p
- mmu-miR-26a-5p
- mmu-miR-297a-5p
- mmu-miR-29b-3p
- mmu-miR-301b-3p
- mmu-miR-30e-5p
- mmu-miR-324-3p
- mmu-miR-340-5p
- mmu-miR-34b-5p
- mmu-miR-362-5p
- mmu-miR-425-5p
- mmu-miR-451a
- mmu-miR-486a-5p
- mmu-miR-541-5p
- mmu-miR-758-3p
- mmu-miR-7b-5p
- mmu-miR-9-5p
